Set: Enteritis
Species: Homo sapiens
Database: Harmonizome dataset DisGeNET Gene-Disease Associations
Link: https://www.disgenet.org/browser/0/1/0/C2712971
Set type: disease
Association: gene-disease associations curated from genetic association studies
Measurement: genetic association by data aggregation from genome-wide association and other genetic association studies

Genes (96):
- SLC9A6 (solute carrier family 9 member A6)
- HAMP (hepcidin antimicrobial peptide)
- COL3A1 (collagen type III alpha 1 chain)
- IL2RG (interleukin 2 receptor subunit gamma)
- SPI1 (Spi-1 proto-oncogene)
- IL4 (interleukin 4)
- AGER (advanced glycosylation end-product specific receptor)
- IL22 (interleukin 22)
- LRRC32 (leucine rich repeat containing 32)
- G3BP1 (G3BP stress granule assembly factor 1)
- AIMP2 (aminoacyl tRNA synthetase complex interacting multifunctional protein 2)
- FDPS (farnesyl diphosphate synthase)
- LYZ (lysozyme)
- CST2 (cystatin SA)
- STAT5B (signal transducer and activator of transcription 5B)
- CCL5 (C-C motif chemokine ligand 5)
- USP14 (ubiquitin specific peptidase 14)
- IL15 (interleukin 15)
- ZYX (zyxin)
- TIMP1 (TIMP metallopeptidase inhibitor 1)
- RNF19A (ring finger protein 19A, RBR E3 ubiquitin protein ligase)
- MAPK1 (mitogen-activated protein kinase 1)
- SYVN1 (synoviolin 1)
- JUNB (JunB proto-oncogene, AP-1 transcription factor subunit)
- ATG16L1 (autophagy related 16 like 1)
- NOD2 (nucleotide binding oligomerization domain containing 2)
- NLRP3 (NLR family pyrin domain containing 3)
- GCG (glucagon)
- NBEAL1 (neurobeachin like 1)
- TAC1 (tachykinin precursor 1)
- CRK (CRK proto-oncogene, adaptor protein)
- ICOS (inducible T cell costimulator)
- DEFB1 (defensin beta 1)
- CXCL1 (C-X-C motif chemokine ligand 1)
- CPB2 (carboxypeptidase B2)
- SERPINE1 (serpin family E member 1)
- TLR7 (toll like receptor 7)
- MMP9 (matrix metallopeptidase 9)
- TGFB2 (transforming growth factor beta 2)
- SNCA (synuclein alpha)
- KLRC4-KLRK1 (KLRC4-KLRK1 readthrough)
- IFNG (interferon gamma)
- FUT2 (fucosyltransferase 2 (H blood group))
- HSPA5 (heat shock protein family A (Hsp70) member 5)
- NFATC1 (nuclear factor of activated T cells 1)
- SMAD3 (SMAD family member 3)
- CD40LG (CD40 ligand)
- CAMKK2 (calcium/calmodulin dependent protein kinase kinase 2)
- XBP1 (X-box binding protein 1)
- TSC2 (TSC complex subunit 2)
- TNFSF15 (TNF superfamily member 15)
- TLR4 (toll like receptor 4)
- POLDIP2 (DNA polymerase delta interacting protein 2)
- BECN1 (beclin 1)
- GRAP2 (GRB2 related adaptor protein 2)
- TACR1 (tachykinin receptor 1)
- JUN (Jun proto-oncogene, AP-1 transcription factor subunit)
- RFXANK (regulatory factor X associated ankyrin containing protein)
- ALOX15 (arachidonate 15-lipoxygenase)
- TLR2 (toll like receptor 2)
- GSDMD (gasdermin D)
- AHSA1 (activator of HSP90 ATPase activity 1)
- PLA2G4A (phospholipase A2 group IVA)
- CFH (complement factor H)
- IFNA13 (interferon alpha 13)
- MPO (myeloperoxidase)
- CD300LF (CD300 molecule like family member f)
- GLP2R (glucagon like peptide 2 receptor)
- IFNA1 (interferon alpha 1)
- ICAM1 (intercellular adhesion molecule 1)
- IL11 (interleukin 11)
- FOS (Fos proto-oncogene, AP-1 transcription factor subunit)
- MAPK14 (mitogen-activated protein kinase 14)
- IL17D (interleukin 17D)
- IL6 (interleukin 6)
- SLC38A5 (solute carrier family 38 member 5)
- SPARC (secreted protein acidic and cysteine rich)
- FES (FES proto-oncogene, tyrosine kinase)
- ST8SIA2 (ST8 alpha-N-acetyl-neuraminide alpha-2,8-sialyltransferase 2)
- IL1B (interleukin 1 beta)
- FOXP3 (forkhead box P3)
- RAG2 (recombination activating 2)
- FOSB (FosB proto-oncogene, AP-1 transcription factor subunit)
- CASP8 (caspase 8)
- JUND (JunD proto-oncogene, AP-1 transcription factor subunit)
- STAT5A (signal transducer and activator of transcription 5A)
- LTF (lactotransferrin)
- TNC (tenascin C)
- MMP1 (matrix metallopeptidase 1)
- ALB (albumin)
- IL10 (interleukin 10)
- DUSP1 (dual specificity phosphatase 1)
- KLRK1 (killer cell lectin like receptor K1)
- IL18 (interleukin 18)
- CXCL8 (C-X-C motif chemokine ligand 8)
- EGLN1 (egl-9 family hypoxia inducible factor 1)
